# Viral assembly compartment

Organism: Homo sapiens
Source: Enrichr library Jensen COMPARTMENTS
Set type: proteins located in a subcellular compartment
Resource: http://compartments.jensenlab.org/

Genes (35):
- BICD1 (BICD cargo adaptor 1)
- BST2 (bone marrow stromal cell antigen 2)
- CANX (calnexin)
- CD55 (CD55 molecule (Cromer blood group))
- CD63 (CD63 molecule)
- CD9 (CD9 molecule)
- CHMP1A (charged multivesicular body protein 1A)
- CHMP2A (charged multivesicular body protein 2A)
- CHMP3 (charged multivesicular body protein 3)
- CHMP4A (charged multivesicular body protein 4A)
- CHMP6 (charged multivesicular body protein 6)
- DCTN2 (dynactin subunit 2)
- EEA1 (early endosome antigen 1)
- FIG4 (FIG4 phosphoinositide 5-phosphatase)
- FURIN (furin, paired basic amino acid cleaving enzyme)
- GORASP1 (golgi reassembly stacking protein 1)
- HSPD1 (heat shock protein family D (Hsp60) member 1)
- LARGE1 (LARGE xylosyl- and glucuronyltransferase 1)
- LILRA4 (leukocyte immunoglobulin like receptor A4)
- MX1 (MX dynamin like GTPase 1)
- MX2 (MX dynamin like GTPase 2)
- RAB11A (RAB11A, member RAS oncogene family)
- RAB32 (RAB32, member RAS oncogene family)
- RAB5C (RAB5C, member RAS oncogene family)
- RAB6A (RAB6A, member RAS oncogene family)
- RSAD2 (radical S-adenosyl methionine domain containing 2)
- S100B (S100 calcium binding protein B)
- SNAP23 (synaptosome associated protein 23)
- STRBP (spermatid perinuclear RNA binding protein)
- STX5 (syntaxin 5)
- TLR7 (toll like receptor 7)
- TSG101 (tumor susceptibility 101)
- VAMP3 (vesicle associated membrane protein 3)
- VPS4A (vacuolar protein sorting 4 homolog A)
- XPO1 (exportin 1)
